PMC8046804-41467 2021 22478 MOESM11 ESM.xlsx-Del AA-TCGA-Unnamed 28 TEAD1
Homo sapiens, Enrichr library Rummagene transcription factors

Study: PMC8046804
Set type: gene sets mined from supplementary tables of open-access papers
Resource: https://rummagene.com/

Genes (68):
- ABRAXAS2 (abraxas 2, BRISC complex subunit)
- ACADSB (acyl-CoA dehydrogenase short/branched chain)
- ADAM12 (ADAM metallopeptidase domain 12)
- ADAM8 (ADAM metallopeptidase domain 8)
- ADGRA1 (adhesion G protein-coupled receptor A1)
- BCCIP (BRCA2 and CDKN1A interacting protein)
- BNIP3 (BCL2 interacting protein 3)
- BUB3 (BUB3 mitotic checkpoint protein)
- CALY (calcyon neuron specific vesicular protein)
- CFAP46 (cilia and flagella associated protein 46)
- CHST15 (carbohydrate sulfotransferase 15)
- CLRN3 (clarin 3)
- CPXM2 (carboxypeptidase X, M14 family member 2)
- CTBP2 (C-terminal binding protein 2)
- CUZD1 (CUB and zona pellucida like domains 1)
- CYP2E1 (cytochrome P450 family 2 subfamily E member 1)
- DHX32 (DEAH-box helicase 32 (putative))
- DMBT1 (deleted in malignant brain tumors 1)
- DOCK1 (dedicator of cytokinesis 1)
- DPYSL4 (dihydropyrimidinase like 4)
- EBF3 (EBF transcription factor 3)
- ECHS1 (enoyl-CoA hydratase, short chain 1)
- EDRF1 (erythroid differentiation regulatory factor 1)
- EEF1AKMT2 (EEF1A lysine methyltransferase 2)
- FAM24A (family with sequence similarity 24 member A)
- FAM24B (family with sequence similarity 24 member B)
- FAM53B (family with sequence similarity 53 member B)
- FANK1 (fibronectin type III and ankyrin repeat domains 1)
- FOXI2 (forkhead box I2)
- FRG2 (FSHD region gene 2)
- FRG2B (FSHD region gene 2 family member B)
- FRG2C (FSHD region gene 2 family member C)
- FUOM (fucose mutarotase)
- GLRX3 (glutaredoxin 3)
- GPR26 (G protein-coupled receptor 26)
- HMX2 (H6 family homeobox 2)
- HMX3 (H6 family homeobox 3)
- IKZF5 (IKAROS family zinc finger 5)
- INPP5A (inositol polyphosphate-5-phosphatase A)
- INSYN2A (inhibitory synaptic factor 2A)
- JAKMIP3 (Janus kinase and microtubule interacting protein 3)
- KNDC1 (kinase non-catalytic C-lobe domain containing 1)
- LHPP (phospholysine phosphohistidine inorganic pyrophosphate phosphatase)
- LRRC27 (leucine rich repeat containing 27)
- MGMT (O-6-methylguanine-DNA methyltransferase)
- MKI67 (marker of proliferation Ki-67)
- MMP21 (matrix metallopeptidase 21)
- MTG1 (mitochondrial ribosome associated GTPase 1)
- NKX1-2 (NK1 homeobox 2)
- NKX6-2 (NK6 homeobox 2)
- NPS (neuropeptide S)
- OAT (ornithine aminotransferase)
- PAOX (polyamine oxidase)
- PPP2R2D (protein phosphatase 2 regulatory subunit Bdelta)
- PRAP1 (proline rich acidic protein 1)
- PSTK (phosphoseryl-tRNA kinase)
- PTPRE (protein tyrosine phosphatase receptor type E)
- PWWP2B (PWWP domain containing 2B)
- SPRN (shadow of prion protein)
- STK32C (serine/threonine kinase 32C)
- SYCE1 (synaptonemal complex central element protein 1)
- TCERG1L (transcription elongation regulator 1 like)
- TEX36 (testis expressed 36)
- TUBGCP2 (tubulin gamma complex component 2)
- UROS (uroporphyrinogen III synthase)
- UTF1 (undifferentiated embryonic cell transcription factor 1)
- ZNF511 (zinc finger protein 511)
- ZRANB1 (zinc finger RANBP2-type containing 1)
